# mesenchymal cell differentiation involved in kidney development

Organism: Canis lupus familiaris
Source: Gene Ontology annotations
Aspect: biological process
Evidence codes: IEA electronic annotation

The process in which relatively unspecialized cells acquire specialized structural and/or functional features that characterize the mesenchymal cells of the kidney as it progresses from its formation to the mature state.

Genes annotated directly (1):
- SIX2 (SIX homeobox 2): involved in, IEA

Further genes annotated to more specific terms (2):
- OSR1 (odd-skipped related transcription factor 1)
- TCF21 (transcription factor 21)

Identifier: GO:0072161
Parent terms: is a mesenchymal cell differentiation; is a cell differentiation involved in kidney development; part of kidney mesenchyme development
Child terms with annotated genes: metanephric mesenchymal cell differentiation (2)
